Relations of Homo sapiens TMEM26 in MSigDB transcription factor motif sets, through Pathway Commons

TMEM26 has its expression controlled by TCF3.